HICS complex
Homo sapiens, Enrichr library Jensen COMPARTMENTS

Set type: proteins located in a subcellular compartment
Resource: http://compartments.jensenlab.org/

Genes (27):
- RBP4 (retinol binding protein 4)
- FTH1 (ferritin heavy chain 1)
- LAMA3 (laminin subunit alpha 3)
- CYP2E1 (cytochrome P450 family 2 subfamily E member 1)
- SLC11A2 (solute carrier family 11 member 2)
- NME1 (NME/NM23 nucleoside diphosphate kinase 1)
- MDFIC (MyoD family inhibitor domain containing)
- CARTPT (CART prepropeptide)
- HAMP (hepcidin antimicrobial peptide)
- ERICD (E2F1-regulated inhibitor of cell death)
- UBL4A (ubiquitin like 4A)
- CYP2C18 (cytochrome P450 family 2 subfamily C member 18)
- GRIN1 (glutamate ionotropic receptor NMDA type subunit 1)
- SLC12A2 (solute carrier family 12 member 2)
- KLB (klotho beta)
- CS (citrate synthase)
- HLA-B (major histocompatibility complex, class I, B)
- CD4 (CD4 molecule)
- NT5E (5'-nucleotidase ecto)
- CD209 (CD209 molecule)
- TRIM33 (tripartite motif containing 33)
- ITIH4 (inter-alpha-trypsin inhibitor heavy chain 4)
- SMS (spermine synthase)
- CD8A (CD8 subunit alpha)
- SDC3 (syndecan 3)
- CXCL10 (C-X-C motif chemokine ligand 10)
- FKBP5 (FKBP prolyl isomerase 5)
